Band-shaped corneal dystrophy
Homo sapiens, Human Phenotype Ontology gene annotations

A type of genetically determined disease of the cornea with corneal lesions with a band-like shape.

Identifier: HP:0007709
Parent terms: is a Corneal dystrophy

Genes with this phenotype in their diseases (2):
- DCN (decorin): congenital stromal corneal dystrophy (OMIM:610048, 1/4)
- MCOLN1 (mucolipin TRP cation channel 1): Lisch epithelial corneal dystrophy (OMIM:620763)
